GO term: protein retention in ER lumen
Species: Candida tropicalis MYA-3404
Database: Gene Ontology annotations
Description: The retention in the endoplasmic reticulum (ER) lumen of soluble resident proteins. Sorting receptors retrieve proteins with ER localization signals, such as KDEL and HDEL sequences or some transmembrane domains, that have escaped to the cis-Golgi network and return them to the ER. Abnormally folded proteins and unassembled subunits are also selectively retained in the ER.
Identifier: GO:0006621
Parent terms: is a maintenance of protein localization in endoplasmic reticulum
Aspect: biological process
Evidence codes: IEA electronic annotation

Genes annotated directly (1):
- CTRG_00146 (uncharacterized protein): acts upstream of or within, IEA
